SK-N-DZ
Homo sapiens, Harmonizome dataset COSMIC Cell Line Gene CNV Profiles

Neuroblastoma cell line derived in 1978 from a bone marrow metastasis from a 2 years old caucasian female child with poorly differentiated embryonal neuroblastoma. (BRENDA Tissue and Enzyme Source Ontology, BTO_0004217)

Set type: cell line
Association: gene-cell line associations by copy number variation of gene across cell lines
Measurement: copy number variation by microarray

High copy number (4):
NBAS DDX1 MYCN MYCNOS
